# antimalarial

Organism: Homo sapiens
Source: Harmonizome dataset GeneRIF Biological Term Annotations
Set type: biological term
Association: gene-biological term associations from literature-supported statements describing functions of genes
Measurement: association by literature curation

Genes (10):
CYP2C9, FCGR2B, IL4, FCGR2A, IL10, TNF, MS4A1, MAPK7, CYP2C19, PDE2A
